ubiquitin-like protein conjugating enzyme binding (GO:0044390)
Danio rerio, FishEnrichr library GO Molecular Function 2018

Set type: genes annotated to a Gene Ontology molecular function

Genes (33):
- ankib1a (ankyrin repeat and IBR domain containing 1a)
- ankib1b (ankyrin repeat and IBR domain containing 1b)
- arih1 (ariadne ubiquitin-conjugating enzyme E2 binding protein homolog 1 (Drosophila))
- arih1l (ariadne homolog, ubiquitin-conjugating enzyme E2 binding protein, 1 like)
- arih2 (ariadne homolog 2 (Drosophila))
- dcun1d1 (DCN1, defective in cullin neddylation 1, domain containing 1 (S. cerevisiae))
- dcun1d2a (DCN1, defective in cullin neddylation 1, domain containing 2a)
- dcun1d2b (DCN1, defective in cullin neddylation 1, domain containing 2b)
- dcun1d3 (defective in cullin neddylation 1 domain containing 3)
- dcun1d4 (DCN1, defective in cullin neddylation 1, domain containing 4 (S. cerevisiae))
- dcun1d5 (DCN1, defective in cullin neddylation 1, domain containing 5 (S. cerevisiae))
- LOC100333926 (E3 ubiquitin-protein ligase RNF14-like)
- LOC558876 (E3 ubiquitin-protein ligase RNF14-like)
- LOC794117
- lonrf1 (LON peptidase N-terminal domain and ring finger 1)
- prkn (parkin RBR E3 ubiquitin protein ligase)
- rnf14 (ring finger protein 14)
- rnf144aa (ring finger protein 144aa)
- rnf144ab (ring finger protein 144ab)
- rnf144b (ring finger protein 144B)
- rnf185 (ring finger protein 185)
- rnf19a (ring finger protein 19A, RBR E3 ubiquitin protein ligase)
- rnf19b (ring finger protein 19B)
- rnf217 (ring finger protein 217)
- rnf5 (ring finger protein 5)
- si:ch1073-440b2
- si:ch211-212k18
- si:ch211-278j3
- si:ch211-284e13
- siah1 (siah E3 ubiquitin protein ligase 1)
- siah2l (seven in absentia homolog 2 (Drosophila)-like)
- tollip (toll interacting protein)
- wu:fj30f06 (wu:fj30f06)
